Organism: Canis lupus familiaris
Source: Gene Ontology annotations
Aspect: cellular component
Evidence codes: IEA electronic annotation

Genes annotated directly (1):
- POLR2G (RNA polymerase II subunit G): part of, IEA

Further genes annotated to more specific terms (74):
- A0A8I3MQ35
- A0A8I3MSU0
- A0A8I3N4M9
- A0A8I3NBW8
- A0A8I3PF49
- A0A8I3PFZ0
- A0A8I3PI41
- A0A8I3PK34
- A0A8I3PNV4
- A0A8I3PV02
- A0A8I3Q7Q0
- A0A8I3RQG3
- A0A8I3RRI1
- A0A8I3RZF2
- A0A8I3S6K2
- A0A8I3S9Z7
- CCNH (cyclin H)
- CDC73 (cell division cycle 73)
- CDK7 (cyclin dependent kinase 7)
- CTR9 (CTR9 homolog, Paf1/RNA polymerase II complex component)
- ERCC3 (ERCC excision repair 3, TFIIH core complex helicase subunit)
- GTF2A1 (general transcription factor IIA subunit 1)
- GTF2A1L (general transcription factor IIA subunit 1 like)
- GTF2A2 (general transcription factor IIA subunit 2)
- GTF2B (general transcription factor IIB)
- GTF2E1 (general transcription factor IIE subunit 1)
- GTF2E2 (general transcription factor IIE subunit 2)
- GTF2F1 (general transcription factor IIF subunit 1)
- GTF2F2 (general transcription factor IIF subunit 2)
- GTF2H1 (general transcription factor IIH subunit 1)
- GTF2H3 (general transcription factor IIH subunit 3)
- GTF2H4 (general transcription factor IIH subunit 4)
- GTF2H5 (general transcription factor IIH subunit 5)
- KAT2A (lysine acetyltransferase 2A)
- LEO1 (LEO1 homolog, Paf1/RNA polymerase II complex component)
- LOC119872826 (DNA-directed RNA polymerases I, II, and III subunit RPABC4-like)
- LOC478089 (general transcription factor IIH subunit 2)
- MICALL1 (MICAL like 1)
- MNAT1 (MNAT1 component of CDK activating kinase)
- MYZAP (myocardial zonula adherens protein)
- PAF1 (PAF1 homolog, Paf1/RNA polymerase II complex component)
- PEX2 (peroxisomal biogenesis factor 2)
- POLA1 (DNA polymerase alpha 1, catalytic subunit)
- POLA2 (DNA polymerase alpha 2, accessory subunit)
- POLR2A (RNA polymerase II subunit A)
- POLR2C (RNA polymerase II subunit C)
- POLR2E (RNA polymerase II, I and III subunit E)
- POLR2H (RNA polymerase II, I and III subunit H)
- POLR2I (RNA polymerase II subunit I)
- POLR2J (RNA polymerase II subunit J)
- POLR2L (RNA polymerase II, I and III subunit L)
- PRIM1 (DNA primase subunit 1)
- PRIM2 (DNA primase subunit 2)
- RTF1 (RTF1 homolog, Paf1/RNA polymerase II complex component)
- SKIC8 (SKI8 subunit of superkiller complex)
- SUPT3H (SPT3 homolog, SAGA and STAGA complex component)
- TAF1 (TATA-box binding protein associated factor 1)
- TAF10 (TATA-box binding protein associated factor 10)
- TAF11 (TATA-box binding protein associated factor 11)
- TAF12 (TATA-box binding protein associated factor 12)
- TAF2 (TATA-box binding protein associated factor 2)
- TAF3 (TATA-box binding protein associated factor 3)
- TAF4 (TATA-box binding protein associated factor 4)
- TAF4B (TATA-box binding protein associated factor 4b)
- TAF5 (TATA-box binding protein associated factor 5)
- TAF6 (TATA-box binding protein associated factor 6)
- TAF6L (TATA-box binding protein associated factor 6 like)
- TAF7 (TATA-box binding protein associated factor 7)
- TAF7L (TATA-box binding protein associated factor 7 like)
- TAF8 (TATA-box binding protein associated factor 8)
- TAF9 (TATA-box binding protein associated factor 9)
- TAF9B (TATA-box binding protein associated factor 9b)
- TBP (TATA-box binding protein)
- TWNK (twinkle mtDNA helicase)

GO term: nuclear DNA-directed RNA polymerase complex
A protein complex, located in the nucleus, that possesses DNA-directed RNA polymerase activity.
Identifier: GO:0055029
Parent terms: is a DNA-directed RNA polymerase complex; is a nuclear protein-containing complex; part of nucleoplasm
Child terms with annotated genes: alpha DNA polymerase:primase complex (5); RNA polymerase II, core complex (14); RNA polymerase II, holoenzyme (70)
